Organism: Homo sapiens
Source: miEAA, miRPathDB GO Biological process mature

microRNAs (1):
hsa-miR-126-3p

microRNA set: regulation of leukocyte mediated cytotoxicity
